Disease: cataract 38
Species: Drosophila melanogaster
Database: Alliance of Genome Resources disease annotations
Description: A cataract that has material basis in homozygous mutation in the AGK gene on chromosome 7q34.
Identifier: DOID:0110245
Synonyms: AGK-related disorder; AGK-related disorders; CATARACT, AUTOSOMAL RECESSIVE CONGENITAL 5; CATC5; CTRCT38
Parent terms: is a autosomal recessive disease; is a cataract
Evidence codes: IEA electronic annotation

Associated genes (1):
- Mulk (Multi-substrate lipid kinase): implicated via orthology, IEA based on AGK (Hsa)
